Transcription factor: SETDB1 (SET domain bifurcated histone lysine methyltransferase 1)
Species: Homo sapiens
Database: ChEA3 tissue library, innate immunity
Content: genes co-expressed with the factor in samples of this tissue

Co-expressed genes (300):
ZBED6, NVL, SP1, INPP5D, RP4-682C21.2, NUP133, COPA, ATF7, KRIT1, VPS52, ZNF692, NFATC3, IKZF1, TUBGCP3, PTK2B, USP21, PRRC2A, RESF1, EPRS1, ZMYND8, BICRAL, DOCK8, NCAPD3, XRN2, ARMH1,
RP11-835E18.4, FAM86B3P, GCN1, CNOT1, DNAH1, SNRNP48, ABCF2, BAZ1B, MDM4, KNTC1, VARS1, HEATR1, MIS18BP1, RFX5, PRDM10, GTSF1, DCAF8, DDX55, BMS1P1, RPL4, EIF3E, SZT2, TPP2, RUMY3, NOXRED1,
TRRAP, LBR, NOP9, CYP4A22, ANAPC1, RP11-488L18.4, CEP192, ZNF280C, DBF4B, LYPD8, ETF1P2, DDX18, XPO5, CEP85, UBAP2L, SRP72, ABCA11P, PAN2, PIK3CD, ARMC10P1, ACAP1, RPL12P44, KHDC4, PRIM1, DEPDC5,
CCDC88C, AMMECR1, PDS5A, ZNF318, CBL, ZNF141, RAD17P2, HNRNPCP7, SSH2, SCAF11, ZNF687, RNF41, RPAP3, SRPK1, CENPL, ABCA10, SMPD4, NUP205, PTTG1P1, RP11-343C2.7, FNDC9, PTPN7, ZNF839, SRSF9P1, RP11-117N2.2,
RP3-465N24.5, OR7A19P, RP11-144C15.1, DDX18P1, NUP210, FCF1P1, BAG6, N4BP2L2, NRDC, PPIP5K1, RP11-325L12.5, STMN1P1, SMYD4, RP11-277I20.2, OR7E59P, KATNBL1P3, INPP5B, RGP1, RP11-277I20.3, AC013399.3, RP11-100G15.12, RP11-301G19.2, ALB, BNIP3P8, XK,
RP11-91P24.3, RP11-373N22.4, RP11-288C17.1, CALM2P2, AC011431.1, AC130709.1, DUSP7, MYLK4, MARS1, PRSS29P, DUXAP9, FAM78B, PGAM5, RP4-809F18.1, TMEM43, ATM, CHST4, SSX2, AK4P2, NCBP1, NUP153, SAXO6, SUPT20H, ABCC4, ZNF239,
IRAG2, RP4-631H13.6, HMGN1P35, EIF2A, RPS15AP1, CSRP3, NPM1P11, SLC10A7, ZNF560, RCOR1, ZNF551, RP11-257K9.8, SEPTIN6, MED12, MPHOSPH9, MCM8, MEF2D, ATAD2, CHAF1A, PHB1P3, STIL, MTDH, SATB2, TRERF1, RP11-74C1.2,
ZNF740, ESYT2, POM121, CASP8, AFP, SLFN13, NUP155, SERBP1P3, CCDC18, CS, PTPRB, ATF6B, AC016549.1, TMPO, AC233755.1, RSBN1L, ANKRD23, GAPVD1, SFMBT2, RPL32P3, RBL1, SRCAP, UTP20, MED1, EEF1DP4,
RP11-381E24.1, GEMIN5, NAT10, PHF8, PIP5K1A, METAP1D, USP10, PIK3CG, RFWD3, PPHLN1, BIRC6, PBX2, CICP14, TMED8, RAB40A, TRAPPC8, WASH5P, CAD, INSR, SF3A1, POLQ, AARS2, AHCTF1, SEC24C, PRPF8,
CASP8AP2, PDP2, PRR11, SAMD15, SHPRH, PHB2, TEX13C, CEP152, VIRMA, CTC-471F3.5, GANAB, PHF12, DLX1, PPP5C, MDN1, ZNF609, AC108463.2, ZNF699, CLUHP3, UBR2, HDAC9, ZNF227, QRICH1, GINS1, OPN1SW,
INO80, TSSK4, NUP50, SEC16A, ALOX12P1, XPO7, SHLD2P3, EDEM3, RP11-540B6.3, SNHG32, GPATCH8, POLR3B, SLC25A35, SMG1, ITGAL, TOPBP1, STAT6, BCAN, GTF3C2, CIBAR2, CCAR1, RPRD2, PRKDC, KMT2D, RUMY2,
KDM2A, SF3B3, GIT2, DIAPH1, TPM3, RPL6, VPS13B, U2SURP, JMJD1C, MRPL30, ARF3, BMP3, DCAF1, SLC7A6, DCAF12, MBTPS1, PCDHGA3, GMPS, PMS2P3, CNTRL, INTS6, INKA1, TUT7, FCRLA, GSTCD
